microRNA set: necroptotic process (GO:0070266)
Species: Mus musculus
Database: miEAA, GO Annotations indirect mature

microRNAs (88):
mmu-miR-10a-5p mmu-miR-10b-5p mmu-miR-1187 mmu-miR-1192 mmu-miR-1195 mmu-miR-1198-5p mmu-miR-1199-5p mmu-miR-124-3p mmu-miR-129-1-3p mmu-miR-129-2-3p mmu-miR-129-5p mmu-miR-136-5p mmu-miR-138-5p mmu-miR-155-5p mmu-miR-15a-5p mmu-miR-17-5p mmu-miR-181a-5p mmu-miR-181b-5p mmu-miR-181c-5p mmu-miR-181d-5p mmu-miR-1895 mmu-miR-1896 mmu-miR-1b-5p mmu-miR-203-3p mmu-miR-21a-5p
mmu-miR-23a-3p mmu-miR-23b-3p mmu-miR-24-3p mmu-miR-26a-5p mmu-miR-290a-5p mmu-miR-292a-5p mmu-miR-297a-5p mmu-miR-297b-3p mmu-miR-297b-5p mmu-miR-297c-5p mmu-miR-3082-5p mmu-miR-3089-5p mmu-miR-3093-5p mmu-miR-3095-5p mmu-miR-3097-3p mmu-miR-30b-3p mmu-miR-30e-5p mmu-miR-3106-5p mmu-miR-339-5p mmu-miR-340-5p mmu-miR-3471 mmu-miR-3473d mmu-miR-34b-5p mmu-miR-362-5p mmu-miR-381-3p
mmu-miR-384-3p mmu-miR-434-3p mmu-miR-466a-3p mmu-miR-466a-5p mmu-miR-466b-3p mmu-miR-466c-3p mmu-miR-466d-3p mmu-miR-466d-5p mmu-miR-466e-3p mmu-miR-466e-5p mmu-miR-466f-3p mmu-miR-466i-5p mmu-miR-466k mmu-miR-466l-5p mmu-miR-466m-3p mmu-miR-466o-3p mmu-miR-466p-3p mmu-miR-466p-5p mmu-miR-466q mmu-miR-467f mmu-miR-467g mmu-miR-495-3p mmu-miR-509-5p mmu-miR-511-3p mmu-miR-5119
mmu-miR-5135 mmu-miR-539-3p mmu-miR-539-5p mmu-miR-544-5p mmu-miR-546 mmu-miR-669c-3p mmu-miR-674-5p mmu-miR-706 mmu-miR-717 mmu-miR-758-3p mmu-miR-7b-5p mmu-miR-871-5p mmu-miR-878-3p
